microRNA set: UGACAUC
Species: Gallus gallus
Database: miEAA, miRBase Seed family mature

microRNAs (1):
gga-miR-1662
